Organism: Candida dubliniensis CD36
Source: Gene Ontology annotations
Aspect: molecular function
Evidence codes: IEA electronic annotation

Genes annotated directly (1):
- CD36_27190 (putative oligopeptide transporter): enables, IEA

GO term: tetrapeptide transmembrane transporter activity
Enables the transfer of tetrapeptide from one side of a membrane to the other.
Identifier: GO:1901584
Parent terms: is a oligopeptide transmembrane transporter activity
